GO term: regulation of calcium ion-dependent exocytosis
Species: Drosophila melanogaster
Database: Gene Ontology annotations
Description: Any process that modulates the frequency, rate or extent of calcium ion-dependent exocytosis.
Identifier: GO:0017158
Parent terms: is a regulation of regulated secretory pathway
Regulates: regulates calcium-ion regulated exocytosis
Child terms with annotated genes: positive regulation of calcium ion-dependent exocytosis (2); regulation of calcium ion-dependent exocytosis of neurotransmitter (2); regulation of dense core granule exocytosis (1)
Aspect: biological process
Evidence codes: IBA biological aspect of ancestor

Genes annotated directly: involved in, IBA (6):
- Syt4 (Synaptotagmin 4)
- Syt7 (Synaptotagmin 7)
- Sytalpha (Synaptotagmin alpha)
- Sytbeta (Synaptotagmin beta)
- Syt1 (Synaptotagmin 1)
- Syt12 (Synaptotagmin 12)

Further genes annotated to more specific terms (4):
- Rab3GAP1 (RAB3 GTPase activating protein subunit 1)
- Cadps (Calcium-dependent secretion activator)
- Rph (Rabphilin)
- mop (myopic)
